PMC6886170 F3
Homo sapiens, Enrichr library PFOCR Pathways 2023

Study: PMC6886170
Set type: genes read from a pathway figure of a published paper
Resource: https://pfocr.wikipathways.org/

Genes (10):
TF CBL DRG2 DRG1 BAG6 TRF MYB RAB18 ICE1 ARL2
